Organism: Homo sapiens
Source: CellMarker 2.0
Tissue: Peritoneum
Condition: normal

Marker genes (3):
- UPK3B (uroplakin 3B): experiment (PMID 33784014)
- CDH2 (cadherin 2): experiment (PMID 33784014)
- KRT7 (keratin 7): experiment (PMID 33784014)

Cell type: Mesothelial cell, Peritoneum
Cell Ontology: CL:0000077
Papers: Single-cell transcriptomics provides new insights into the role of fibroblasts during peritoneal fibrosis. Clinical and translational medicine 2021 (PMID 33784014)
